Gene list: negative regulation of kinase activity (GO:0033673)
Species: Danio rerio
Database: FishEnrichr library GO Biological Process 2018
Set type: genes annotated to a Gene Ontology biological process

Genes (12):
- si:ch211-215c18
- prkrip1 (PRKR interacting protein 1)
- camk2n1a (calcium/calmodulin dependent protein kinase II inhibitor 1a)
- akt1s1 (AKT1 substrate 1 (proline-rich))
- camk2n2b (calcium/calmodulin dependent protein kinase II inhibitor 2b)
- si:dkeyp-69c1
- rtraf (RNA transcription, translation and transport factor)
- inpp5ka (inositol polyphosphate-5-phosphatase Ka)
- thy1 (Thy-1 cell surface antigen)
- inpp5kb (inositol polyphosphate-5-phosphatase Kb)
- prex2 (phosphatidylinositol-3,4,5-trisphosphate-dependent Rac exchange factor 2)
- prex1 (phosphatidylinositol-3,4,5-trisphosphate-dependent Rac exchange factor 1)
